Disease: platelet-type von Willebrand disease
Species: Homo sapiens
Database: GenCC gene-disease validity submissions
Identifier: MONDO:0008332

Genes (1):
- GP1BA (glycoprotein Ib platelet subunit alpha): moderate (autosomal dominant, Ambry Genetics); definitive (autosomal dominant, ClinGen) PMID:2052556 PMID:7833477; strong (autosomal dominant, Labcorp Genetics (formerly Invitae)) PMID:8384898 PMID:19951970; supportive (autosomal dominant, Orphanet) PMID:2052556; 1 more
